# GUACCAU

Organism: Gallus gallus
Source: miEAA, miRBase Seed family mature

microRNAs (1):
- gga-miR-458b-5p
